microRNA set: GO0043406 positive regulation of map kinase activity
Species: Homo sapiens
Database: miEAA, miRWalk GO mature

microRNAs (99):
- hsa-miR-146b-3p
- hsa-miR-326
- hsa-miR-145-5p
- hsa-miR-125a-5p
- hsa-miR-330-3p
- hsa-miR-383-5p
- hsa-miR-143-3p
- hsa-let-7d-5p
- hsa-miR-196b-5p
- hsa-miR-15a-5p
- hsa-miR-633
- hsa-miR-199b-5p
- hsa-miR-107
- hsa-miR-21-5p
- hsa-miR-20a-5p
- hsa-miR-124-3p
- hsa-miR-373-3p
- hsa-miR-625-5p
- hsa-miR-140-5p
- hsa-miR-126-3p
- hsa-miR-30a-5p
- hsa-let-7a-5p
- hsa-miR-16-5p
- hsa-miR-155-5p
- hsa-let-7g-5p
- hsa-miR-101-3p
- hsa-let-7g-3p
- hsa-miR-17-5p
- hsa-miR-302d-3p
- hsa-miR-9-5p
- hsa-miR-203a-3p
- hsa-miR-548d-3p
- hsa-miR-148b-3p
- hsa-miR-195-5p
- hsa-miR-744-5p
- hsa-miR-504-5p
- hsa-miR-378a-3p
- hsa-miR-217-5p
- hsa-miR-133b
- hsa-miR-34a-5p
- hsa-miR-296-3p
- hsa-miR-615-3p
- hsa-miR-146a-5p
- hsa-miR-20b-5p
- hsa-miR-30b-5p
- hsa-miR-222-3p
- hsa-miR-128-3p
- hsa-miR-559
- hsa-miR-96-5p
- hsa-miR-760
- hsa-miR-424-5p
- hsa-miR-503-5p
- hsa-miR-542-3p
- hsa-miR-133a-3p
- hsa-miR-486-5p
- hsa-miR-34b-5p
- hsa-miR-542-5p
- hsa-miR-24-3p
- hsa-miR-520h
- hsa-miR-7-5p
- hsa-miR-27a-3p
- hsa-miR-93-5p
- hsa-miR-26b-5p
- hsa-miR-335-5p
- hsa-miR-19a-3p
- hsa-miR-18a-5p
- hsa-miR-181b-5p
- hsa-miR-193b-3p
- hsa-miR-147a
- hsa-miR-1-3p
- hsa-miR-34b-3p
- hsa-miR-224-5p
- hsa-miR-10a-5p
- hsa-miR-622
- hsa-miR-520g-3p
- hsa-miR-29c-3p
- hsa-let-7b-5p
- hsa-miR-301b-3p
- hsa-miR-100-5p
- hsa-miR-134-5p
- hsa-miR-18a-3p
- hsa-miR-181a-5p
- hsa-miR-106b-5p
- hsa-miR-331-3p
- hsa-miR-15b-5p
- hsa-miR-562
- hsa-miR-372-3p
- hsa-miR-199a-5p
- hsa-miR-200c-3p
- hsa-miR-361-5p
- hsa-miR-200b-3p
- hsa-miR-29b-3p
- hsa-miR-106a-5p
- hsa-miR-183-5p
- hsa-miR-181c-5p
- hsa-miR-185-5p
- hsa-miR-125b-5p
- hsa-miR-150-5p
- hsa-miR-205-5p
